kinetochore
Xenopus laevis, Gene Ontology annotations

A multisubunit complex that is located at the centromeric region of DNA and provides an attachment point for the spindle microtubules.

Identifier: GO:0000776
Synonyms: condensed chromosome kinetochore; condensed nuclear chromosome kinetochore
Parent terms: is a intracellular membraneless organelle; is a supramolecular complex; part of condensed chromosome, centromeric region
Child terms with annotated genes: outer kinetochore (13); RZZ complex (1)
Aspect: cellular component
Evidence codes: IDA direct assay; IEA electronic annotation; ISS sequence or structural similarity

Genes annotated directly (9):
- aurkb.L (aurora kinase B L homeolog): is active in, ISS
- aurkb.S (aurora kinase B S homeolog): is active in, ISS
- bub3.L (BUB3 mitotic checkpoint protein L homeolog): located in, ISS; IEA
- cep57l1.L (centrosomal protein 57kDa-like 1 L homeolog): located in, IDA PMID:17803911
- ndc80.S (NDC80 kinetochore complex component S homeolog): located in, ISS; IEA
- rangap1.S (Ran GTPase activating protein 1 S homeolog): colocalizes with, ISS
- seh1l.L (SEH1 like nucleoporin L homeolog): colocalizes with, ISS
- seh1l.S (SEH1 like nucleoporin S homeolog): colocalizes with, ISS
- spc25.L (SPC25, NDC80 kinetochore complex component L homeolog): located in, ISS; IEA

Genes annotated directly: located in, IEA (15):
- bub1.L (BUB1 mitotic checkpoint serine/threonine kinase L homeolog)
- bub1b.L (BUB1B, mitotic checkpoint serine/threonine kinase L homeolog)
- bub3.S (BUB3 mitotic checkpoint protein S homeolog)
- cenpc.L (centromere protein C L homeolog)
- cenpe.L (centromere protein E L homeolog)
- cenph.L (centromere protein H L homeolog)
- cenpo.L (centromere protein O L homeolog)
- cenpt.L (centromere protein T L homeolog)
- knstrn.L (kinetochore localized astrin (SPAG5) binding protein L homeolog)
- mad1l1.L (mitotic arrest deficient 1 like 1 L homeolog)
- meaf6.L (MYST/Esa1-associated factor 6 L homeolog)
- ndc80.L (NDC80 kinetochore complex component L homeolog)
- nsl1.L (NSL1, MIS12 kinetochore complex component L homeolog)
- nuf2.L (NDC80 kinetochore complex component NUF2 L homeolog)
- nuf2.S (NDC80 kinetochore complex component NUF2 S homeolog)

Genes annotated directly: located in, ISS (12):
ska3.L, lrwd1.L, anapc16.L, plk1.S, dctn1.L, meaf6.S, birc5.L, znf207.S, birc5l.S, apc.L, kif2c.S, birc5l.L

Shown not to apply (1):
- tpr.S (translocated promoter region, nuclear basket protein S homeolog): located in, ISS

Further genes annotated to more specific terms (8):
dsn1.L, pmf1.L, ska2.L, ska2.S, spc24.L, spdl1.L, spdl1.S, zwilch.S
